microRNA set: neuronal dense core vesicle (GO:0098992)
Species: Homo sapiens
Database: miEAA, GO Annotations indirect mature

microRNAs (31):
hsa-miR-548av-3p, hsa-miR-7159-5p, hsa-miR-142-3p, hsa-miR-4719, hsa-miR-423-5p, hsa-miR-6743-3p, hsa-miR-3065-5p, hsa-miR-93-3p, hsa-miR-548m, hsa-miR-4272, hsa-miR-513b-5p, hsa-miR-493-3p, hsa-miR-652-3p, hsa-miR-9-5p, hsa-let-7b-3p, hsa-miR-3129-3p, hsa-miR-8075, hsa-miR-107, hsa-miR-6882-3p, hsa-miR-149-5p, hsa-miR-17-5p, hsa-miR-15a-5p, hsa-miR-505-3p, hsa-miR-493-5p, hsa-miR-423-3p,
hsa-miR-92a-3p, hsa-miR-421, hsa-miR-5583-5p, hsa-miR-335-5p, hsa-miR-4760-3p, hsa-miR-106b-5p
